# mushroom body alpha' lobe slice 1

Organism: Drosophila melanogaster
Source: Alliance of Genome Resources curated wild-type expression

Proximal-most base slice of the mushroom body alpha' lobe.

Genes expressed here (1):
- ple (pale): (adult stage, immunohistochemistry) PMID:19597562; (adult stage, in situ reporter) PMID:19597562

Identifier: FBbt:00100282
Synonyms: alpha' lobe base; alpha'-1; alpha'1; alpha'1 compartment; mushroom body alpha' lobe segment 1
Parent terms: is a mushroom body alpha' lobe slice
